hyaluronan biosynthetic process
Danio rerio, ZFIN single-gene phenotypes, by affected structure or process

The chemical reactions and pathways resulting in the formation of hyaluronan, the naturally occurring anionic form of hyaluronic acid. Hyaluronan is a type of non-sulfated glycosaminoglycan composed of the repeating disaccharide unit beta(1,4)-D-glucuronic acid-beta(1,3)-N-acetyl-D-glucosamine.

Identifier: GO:0030213
Synonyms: hyaluronan anabolism; hyaluronan biosynthesis; hyaluronan formation; hyaluronan synthesis
Parent terms: is a glycosaminoglycan biosynthetic process; is a hyaluronan metabolic process
Aspect: biological process

Genes whose perturbation gives this phenotype (1):
- ugdh (UDP-glucose 6-dehydrogenase): (disrupted) WT + MO1-ugdh + MO2-ugdh ZDB-PUB-120724-12
